Phenotype: adult optic lobe neuron
Species: Drosophila melanogaster
Database: FlyBase phenotype annotations (phenotypic class, or the anatomical structure affected)
Description: Neuron that has its cell body in the adult optic lobe. These neurons develop from neuroblasts of the larval optic anlage (Hofbauer and Campos-Ortega, 1990).
Identifier: FBbt:00003702
Parent terms: is a supraesophageal ganglion neuron; is a anterior ectoderm derivative; is a adult CNS neuron
Child terms with annotated genes: lamina intrinsic neuron Lai (1); distal medullary amacrine neuron (15); proximal medullary amacrine neuron Pm1 (1); optic lobe intrinsic columnar neuron (34)

Genes whose perturbation gives this phenotype (1):
- ph-p (polyhomeotic proximal): ph-p<602> (somatic clone) PMID:16495309

Further genes annotated to more specific terms (47):
Nrx-1 DIP-alpha disco PlexA Dscam2 ato Wnt10 brat hth mTor babo sev Smox vvl InR fz erm Sema1a sens DIP-beta Pi3K92E Tsc1 Nlg4 kirre raptor
dpr10 ogre sni hh beat-IV shakB dpr6 acj6 chico CadN side-VII bsh Pten hll norpA side-IV bgm sli SREBP fz2 Rheb vam
